hsa-miR-3138
Homo sapiens, Harmonizome dataset TargetScan Predicted Conserved microRNA Targets

Link: http://www.targetscan.org/cgi-bin/targetscan/vert_70/targetscan.cgi?mirg=hsa-miR-3138
Set type: microRNA
Association: target gene-microRNA associations predicted using conserved miRNA seed sequences
Measurement: association by computational motif search

Genes (136):
AGMO, TMEM135, VLDLR, ZNF207, SPOPL, CALM1, GLG1, ZNF704, GPHN, SETD6, HERC3, KREMEN1, UNC13B, ZNF532, PALM2AKAP2, PPP1R12B, PSEN1, MDGA1, GARS1, HSPBP1, HOOK3, ATP1B4, GNAQ, PLEKHA6, SIKE1,
PPP1R3F, ELL2, SRRM1, BASP1, CHST4, ATXN7L3, MPRIP, BABAM2, GCSAM, CRIM1, C11orf16, RLIM, SLC35F2, RAB2A, SASH1, SNX30, GARRE1, ATP7B, RIMBP2, SAR1B, EGFLAM, ITGAL, KIF3A, KCNH1, AFF1,
AK4, PDE4A, CLIC2, AFAP1L1, GOSR2, AMPD2, MAP2, LRP6, ZNF365, PURA, KLF16, SYNPO2, PRPF40B, NAV1, ZSWIM5, DNAJB5, ADCY6, CAMSAP2, PRR11, GSPT1, EFNB3, ENPP6, ELAVL1, LARP4, SLC29A4,
EYA1, PLEK, AADACL3, PPM1A, COL19A1, APBA1, FXR2, FOXD2, PRR3, IPMK, SPPL3, SGTB, WDR91, PPP2R1A, RASSF1, TRIQK, TSPAN13, LIN7C, HIF1AN, NFIB, PFKFB4, SREK1IP1, KLLN, USP37, IQSEC1,
MMP24, DPYSL5, PTP4A2, SLC38A1, FAAP20, SCUBE3, RAI1, GPBP1, EDNRB, B3GAT1, CREB1, KCNMA1, CAMK2B, KPNA6, TMEM121B, CREBZF, SPTB, CLU, DDX3X, DDA1, LDLRAD4, ZNF652, MAPKBP1, SNX1, PDPK1,
ANTXR2, CMKLR1, FAT3, TET3, SYT15, CDON, UPF1, CBX5, ATXN1L, VPS53, CRTAP
